GO term: cell wall macromolecule biosynthetic process
Species: Pseudomonas aeruginosa PAO1
Database: Gene Ontology annotations
Description: The chemical reactions and pathways resulting in the formation of a macromolecule destined to form part of a cell wall.
Identifier: GO:0044038
Synonyms: cell wall macromolecule anabolism; cell wall macromolecule biosynthesis; cell wall macromolecule biosynthetic process at cellular level; cell wall macromolecule synthesis; cellular cell wall macromolecule biosynthetic process
Parent terms: is a macromolecule biosynthetic process; is a cell wall macromolecule metabolic process; part of cell wall biogenesis
Child terms with annotated genes: peptidoglycan biosynthetic process (34)
Aspect: biological process
Evidence codes: IBA biological aspect of ancestor

Genes annotated directly (2):
- mraY (phospho-N-acetylmuramoyl-pentapeptide-transferase): involved in, IBA
- wbpL (glycosyltransferase WbpL): involved in, IBA

Further genes annotated to more specific terms (33):
- alr (biosynthetic alanine racemase)
- dacC (D-ala-D-ala-carboxypeptidase)
- ddlA (D-alanine--D-alanine ligase)
- ddlB (D-alanine--D-alanine ligase)
- ftsI (penicillin-binding protein 3)
- ftsW (cell division protein FtsW)
- glmM (phosphoglucosamine mutase)
- glmU (bifunctional glucosamine-1-phosphate acetyltransferase/N-acetylglucosamine-1-phosphate uridyltransferase)
- mpl (UDP-N-acetylmuramate:L-alanyl-gamma-D-glutamyl-meso-diaminopimelate ligase)
- mrcB (penicillin-binding protein 1B)
- murA (UDP-N-acetylglucosamine 1-carboxyvinyltransferase)
- murB (UDP-N-acetylenolpyruvoylglucosamine reductase)
- murC (UDP-N-acetylmuramate--L-alanine ligase)
- murD (UDP-N-acetylmuramoyl-L-alanyl-D-glutamate synthetase)
- murE (UDP-N-acetylmuramoylalanyl-D-glutamate--2,6-diaminopimelate ligase)
- murF (UDP-N-acetylmuramoyl-tripeptide--D-alanyl-D-alanine ligase)
- murG (undecaprenyldiphospho-muramoylpentapeptide beta-N- acetylglucosaminyltransferase)
- murI (glutamate racemase)
- PA0378 (monofunctional biosynthetic peptidoglycan transglycosylase)
- PA0732 (hypothetical protein)
- PA0788 (hypothetical protein)
- PA2854 (hypothetical protein)
- PA2963 (hypothetical protein)
- PA3047 (D-alanyl-D-alanine carboxypeptidase)
- PA3460 (acetyltransferase)
- PA3756 (hypothetical protein)
- PA4423 (hypothetical protein)
- PA4562 (hypothetical protein)
- pbpA (penicillin-binding protein 2)
- pbpC (penicillin-binding protein 3A)
- ponA (penicillin-binding protein 1A)
- rodA (rod shape-determining protein)
- uppS (ditrans,polycis-undecaprenyl-diphosphate synthase)
